ribosomal small subunit export from nucleus
Gallus gallus, Gene Ontology annotations

The directed movement of a ribosomal small subunit from the nucleus into the cytoplasm.

Identifier: GO:0000056
Synonyms: ribosomal small subunit export from cell nucleus; ribosomal small subunit export out of nucleus; ribosomal small subunit transport from nucleus to cytoplasm; ribosomal small subunit-nucleus export
Parent terms: is a ribosomal subunit export from nucleus
Aspect: biological process
Evidence codes: IBA biological aspect of ancestor; IEA electronic annotation

Genes annotated directly (6):
- LTV1 (LTV1 ribosome biogenesis factor): involved in, IBA
- NPM1 (nucleophosmin): involved in, IBA
- NUP88 (nucleoporin 88): involved in, IEA; IBA
- RAN (RAN, member RAS oncogene family): involved in, IBA; IEA
- WBSCR22 (Williams-Beuren syndrome chromosome region 22): involved in, IBA
- XPO1 (exportin 1): involved in, IBA; IEA
